Relations of Homo sapiens TRIM27 in curated interaction databases, through Pathway Commons

TRIM27 interacts with ABCA1 (HPRD) [PMID 12054535]; ABCF3 (IntAct/BioGRID) [PMID 21516116, 25416956, 26871637]; ABHD17A (IntAct/BioGRID) [PMID 21516116]; ABT1 (BioGRID) [PMID 33961781]; ACSF3 (IntAct/BioGRID) [PMID 32296183]; ADNP (BioGRID) [PMID 32533114]; AEN (IntAct/BioGRID) [PMID 25416956]; AIM2 (IntAct/BioGRID) [PMID 25665578]; AIRIM (IntAct/BioGRID) [PMID 21516116]; AMMECR1 (IntAct/BioGRID) [PMID 26871637]; AMOTL2 (IntAct/BioGRID) [PMID 25416956]; ANLN (BioGRID) [PMID 31586073]; ANXA2 (BioGRID) [PMID 35977942]; AP1M1 (IntAct/BioGRID) [PMID 32296183]; ARHGAP15 (BioGRID) [PMID 33251042]; ARHGAP22 (IntAct/BioGRID) [PMID 32203420]; ARHGAP25 (BioGRID) [PMID 26186194]; ARHGEF3 (IntAct/BioGRID) [PMID 25416956, 29892012, 31515488, 32296183]; ARHGEF5 (IntAct/BioGRID) [PMID 25416956, 32296183]; ARID5A (IntAct/BioGRID) [PMID 32296183]; ARIH2 (IntAct/BioGRID) [PMID 22493164]; ARMC7 (IntAct/BioGRID) [PMID 25416956, 32296183]; ARNT2 (IntAct/BioGRID) [PMID 24722188]; ARPIN (IntAct/BioGRID) [PMID 25416956]; ATG13 (BioGRID) [PMID 35670107].
TRIM27 interacts with ATG16L1 (BioGRID) [PMID 30196744]; ATOSA (IntAct/BioGRID) [PMID 25416956]; ATOSB (IntAct/BioGRID) [PMID 25416956, 29892012, 32296183]; ATPAF2 (IntAct/BioGRID) [PMID 25416956, 25910212]; ATXN7 (IntAct/BioGRID) [PMID 21078624]; AURKA (BioGRID) [PMID 32989298]; AXIN1 (IntAct/BioGRID) [PMID 26871637]; BABAM1 (IntAct/BioGRID) [PMID 25416956, 31515488, 32296183]; BAG1 (IntAct/BioGRID) [PMID 25416956, 26871637, 31515488]; BAG3 (IntAct/BioGRID) [PMID 32296183]; BAG5 (IntAct/BioGRID) [PMID 25416956, 32296183]; BAG6 (BioGRID) [PMID 24981174]; BCCIP (BioGRID) [PMID 33251042]; BCL6 (IntAct) [PMID 27107012]; BCL7C (BioGRID) [PMID 33961781]; BCOR (IntAct/BioGRID) [PMID 26496610]; BEGAIN (IntAct/BioGRID/HPRD) [PMID 16189514]; BEND7 (BioGRID) [PMID 26186194]; BEX2 (IntAct/BioGRID) [PMID 25416956]; BMI1 (IntAct/BioGRID) [PMID 22493164]; BMP7 (IntAct/BioGRID) [PMID 25416956, 31515488, 32296183]; BRCA1 (IntAct/BioGRID) [PMID 29656893]; BRF1 (BioGRID) [PMID 30413534]; BRPF3 (BioGRID) [PMID 31753913]; BYSL (IntAct/BioGRID) [PMID 25416956, 32296183].
TRIM27 interacts with CAMK2A (IntAct/BioGRID) [PMID 32707033]; CAPN7 (IntAct/BioGRID) [PMID 32296183]; CARD10 (IntAct/BioGRID) [PMID 32296183]; CATSPER1 (IntAct/BioGRID) [PMID 32296183]; CBX6 (BioGRID) [PMID 33961781]; CBX8 (IntAct/BioGRID) [PMID 32296183]; CCDC102B (IntAct/BioGRID) [PMID 25416956, 32296183]; CCDC185 (IntAct/BioGRID) [PMID 32296183]; CCDC187 (BioGRID) [PMID 32296183]; CCDC198 (IntAct/BioGRID) [PMID 25416956]; CCDC87 (IntAct/BioGRID) [PMID 25416956]; CCDC92 (IntAct/BioGRID) [PMID 25416956]; CCHCR1 (IntAct/BioGRID) [PMID 25416956, 29892012]; CDC20B (IntAct/BioGRID) [PMID 25416956, 32296183]; CDC23 (IntAct/BioGRID) [PMID 21516116, 25416956]; CDC7 (IntAct/BioGRID) [PMID 32296183]; CDK18 (IntAct/BioGRID) [PMID 25416956]; CDK5RAP2 (IntAct) [PMID 35709258]; CDKL3 (IntAct/BioGRID) [PMID 25416956, 32296183]; CDKN1A (BioGRID) [PMID 33251042]; CEP135 (IntAct/BioGRID) [PMID 26496610, 35709258]; CEP162 (IntAct/BioGRID) [PMID 26638075]; CEP63 (IntAct) [PMID 35709258]; CFAP206 (IntAct/BioGRID) [PMID 32296183]; CFTR (IntAct) [PMID 35156780].
TRIM27 interacts with CHCHD3 (IntAct/BioGRID) [PMID 25416956]; CHD4 (BioGRID/HPRD) [PMID 14530259]; CHMP4B (BioGRID) [PMID 31586073]; CHMP4C (BioGRID) [PMID 31586073]; CHUK (BioGRID) [PMID 16393995]; CIMIP4 (IntAct/BioGRID) [PMID 32296183]; CKS1B (IntAct/BioGRID) [PMID 25416956]; CLEC16A (BioGRID) [PMID 36538041]; CLK2 (IntAct/BioGRID) [PMID 25416956, 32707033]; CNNM3 (IntAct/BioGRID) [PMID 32296183]; COX5B (IntAct/BioGRID) [PMID 32296183]; CPNE2 (IntAct/BioGRID) [PMID 21516116, 25416956, 32296183]; CPNE7 (IntAct/BioGRID) [PMID 32296183]; CREB5 (IntAct/BioGRID) [PMID 32296183]; CSRP2 (IntAct/BioGRID) [PMID 25416956]; CUL3 (BioGRID) [PMID 35563538]; CUL4B (IntAct/BioGRID) [PMID 21145461]; CUL5 (IntAct/BioGRID) [PMID 21145461]; CWF19L2 (IntAct/BioGRID) [PMID 25416956, 32296183]; DAXX (BioGRID) [PMID 16475184]; DBF4B (IntAct/BioGRID) [PMID 31515488, 32296183]; DCX (IntAct/BioGRID) [PMID 25416956]; DDX6 (IntAct/BioGRID) [PMID 25416956, 32296183]; DGCR6 (BioGRID) [PMID 24722188]; DHX40 (BioGRID) [PMID 33961781].
TRIM27 interacts with DISC1 (IntAct/BioGRID) [PMID 31413325, 33961781]; DMRT3 (IntAct/BioGRID) [PMID 25416956, 32296183]; DNAJC7 (BioGRID) [PMID 33957083]; DNMT1 (IntAct/BioGRID/HPRD) [PMID 16169070]; DTNB (IntAct/BioGRID) [PMID 32296183]; DTNBP1 (IntAct/BioGRID) [PMID 25416956]; ECT2 (BioGRID) [PMID 31586073]; EHHADH (IntAct/BioGRID) [PMID 25416956, 32296183]; EID1 (BIND/BioGRID/HPRD) [PMID 15837424]; EIF3D (IntAct/BioGRID) [PMID 25416956, 32296183]; EIF3E (IntAct/BioGRID/HPRD) [PMID 10504338]; EIF4A3 (IntAct/BioGRID) [PMID 32296183]; EIF4E (IntAct/BioGRID) [PMID 24722188, 25416956, 31515488]; EIF4E2 (IntAct/BioGRID) [PMID 25416956]; ENKD1 (IntAct/BioGRID) [PMID 32296183]; EPC1 (BioGRID/HPRD) [PMID 10976108]; ERCC3 (IntAct/BioGRID) [PMID 31515488, 32296183]; ESR1 (IntAct/BioGRID) [PMID 31527615]; ESR2 (BioGRID) [PMID 29509190]; EVA1B (BioGRID) [PMID 33961781]; EXOC8 (IntAct/BioGRID) [PMID 32296183]; FAM110A (IntAct/BioGRID) [PMID 25416956]; FAM161A (IntAct/BioGRID) [PMID 32296183]; FAM170A (BioGRID) [PMID 26186194, 33961781]; FAM184A (BioGRID) [PMID 33957083].
TRIM27 interacts with FAM193B (IntAct/BioGRID) [PMID 25416956]; FAM83A (IntAct/BioGRID) [PMID 25416956]; FAM90A1 (IntAct/BioGRID) [PMID 32296183]; FANCG (IntAct) [PMID 27107012]; FANCM (IntAct/BioGRID) [PMID 25416956]; FARS2 (IntAct/BioGRID) [PMID 25416956]; FASTKD5 (IntAct/BioGRID) [PMID 32296183]; FBF1 (IntAct/BioGRID) [PMID 16189514, 25416956]; FBXL19 (IntAct/BioGRID) [PMID 20211142]; FBXW5 (IntAct/BioGRID) [PMID 25416956, 32296183]; FHL3 (IntAct/BioGRID) [PMID 25416956, 31515488]; FNDC11 (IntAct/BioGRID) [PMID 21516116, 25416956]; FOXB1 (IntAct/BioGRID) [PMID 25416956]; FOXC2 (IntAct/BioGRID) [PMID 25416956]; FOXD4L6 (BioGRID) [PMID 26186194, 33961781]; FXYD6 (IntAct/BioGRID/HPRD) [PMID 16169070]; FYN (IntAct/BioGRID) [PMID 31980649]; GADD45GIP1 (IntAct/BioGRID) [PMID 32296183]; GARRE1 (BioGRID) [PMID 29395067]; GAS2L2 (IntAct/BioGRID) [PMID 32296183]; GATAD2B (IntAct/BioGRID) [PMID 25416956]; GEM (IntAct/BioGRID) [PMID 25416956, 32296183]; GFAP (IntAct/BioGRID) [PMID 25416956, 25910212]; GFI1B (IntAct/BioGRID/HPRD) [PMID 16713569]; GFM2 (IntAct/BioGRID) [PMID 25416956].
TRIM27 interacts with GLI1 (IntAct/BioGRID) [PMID 25609649]; GLI4 (BioGRID) [PMID 33961781]; GLYCTK (IntAct/BioGRID) [PMID 25416956]; GMNN (BioGRID) [PMID 33961781]; GNE (IntAct/BioGRID) [PMID 32296183]; GNPDA2 (IntAct/BioGRID) [PMID 25416956, 29892012, 32296183]; GPANK1 (IntAct/BioGRID) [PMID 25416956, 31515488, 32296183]; GPKOW (IntAct/BioGRID) [PMID 32296183]; GRB14 (IntAct/BioGRID) [PMID 32296183]; GRB2 (IntAct/BioGRID) [PMID 25416956]; GSE1 (IntAct/BioGRID) [PMID 29892012, 32296183]; GTF2F1 (IntAct/BioGRID) [PMID 20211142]; H4C1 (BioGRID) [PMID 30804502]; H4C11 (BioGRID) [PMID 30804502]; H4C12 (BioGRID) [PMID 30804502]; H4C13 (BioGRID) [PMID 30804502]; H4C14 (BioGRID) [PMID 30804502]; H4C15 (BioGRID) [PMID 30804502]; H4C16 (BioGRID) [PMID 30804502]; H4C2 (BioGRID) [PMID 30804502]; H4C3 (BioGRID) [PMID 30804502]; H4C4 (BioGRID) [PMID 30804502]; H4C5 (BioGRID) [PMID 30804502]; H4C6 (BioGRID) [PMID 30804502]; H4C8 (BioGRID) [PMID 30804502].
TRIM27 interacts with H4C9 (BioGRID) [PMID 30804502]; HAPLN2 (IntAct/BioGRID) [PMID 32296183]; HAUS1 (IntAct/BioGRID) [PMID 25416956]; HCK (IntAct/BioGRID) [PMID 32296183]; HDAC1 (BioGRID/HPRD) [PMID 14530259, 19351825]; HDAC4 (IntAct/BioGRID) [PMID 32296183]; HDAC6 (IntAct/BioGRID) [PMID 23752268]; HGS (IntAct/BioGRID) [PMID 26871637, 32296183]; HIP1R (IntAct/BioGRID) [PMID 32296183]; HMG20A (IntAct/BioGRID) [PMID 26496610]; HNRNPH1 (BioGRID) [PMID 35271311]; HNRNPLL (BioGRID) [PMID 26871637]; HOXB5 (IntAct/BioGRID) [PMID 32296183]; HOXB9 (IntAct/BioGRID) [PMID 32296183]; HOXC8 (IntAct/BioGRID) [PMID 32296183]; HR (IntAct/BioGRID) [PMID 20211142]; HROB (BioGRID) [PMID 32528060]; HSP90AB1 (IntAct) [PMID 27107014]; HYCC1 (IntAct/BioGRID) [PMID 26871637]; HYCC2 (IntAct/BioGRID) [PMID 25416956]; IDI2 (BioGRID) [PMID 26186194]; IER2 (BioGRID) [PMID 26186194]; IFI27 (BioGRID) [PMID 33251042]; IGFN1 (IntAct/BioGRID) [PMID 32296183]; IKBKB (BioGRID) [PMID 16393995].
TRIM27 interacts with IKBKE (BioGRID) [PMID 16393995]; IKZF5 (IntAct/BioGRID) [PMID 28514442, 33961781]; IL16 (IntAct/BioGRID) [PMID 32296183]; ILF2 (IntAct/BioGRID) [PMID 21516116, 32296183]; ILK (IntAct/BioGRID) [PMID 25416956, 31515488]; INAVA (IntAct/BioGRID) [PMID 28514442, 33961781]; INO80B (IntAct/BioGRID) [PMID 32296183]; INPP5J (IntAct/BioGRID) [PMID 25416956]; IP6K3 (IntAct/BioGRID) [PMID 32296183]; IQCE (IntAct/BioGRID) [PMID 24722188]; IQCN (IntAct/BioGRID) [PMID 25416956]; IQUB (IntAct/BioGRID) [PMID 25416956]; JAK1 (BioGRID) [PMID 35753056]; JOSD1 (IntAct/BioGRID) [PMID 21516116, 25416956]; KANSL1 (IntAct/BioGRID) [PMID 25416956, 31515488]; KAT14 (IntAct/BioGRID) [PMID 25416956, 32296183]; KAT5 (IntAct/BioGRID) [PMID 25416956]; KCTD15 (IntAct/HPRD) [PMID 16169070]; KCTD9 (IntAct/BioGRID) [PMID 25416956, 32296183]; KIF14 (BioGRID) [PMID 31586073]; KIF1A (IntAct/BioGRID) [PMID 24722188]; KIF20A (BioGRID) [PMID 31586073]; KIF23 (BioGRID) [PMID 31586073]; KIF9 (IntAct/BioGRID) [PMID 25416956]; KIFC3 (IntAct/BioGRID) [PMID 25416956].
TRIM27 interacts with KPNA1 (IntAct/BioGRID) [PMID 26496610, 33961781]; KRBA1 (IntAct/BioGRID) [PMID 28514442, 33961781]; KRT1 (IntAct) [PMID 25910212]; KRT20 (IntAct) [PMID 31515488]; KRT3 (IntAct/BioGRID) [PMID 32296183]; KRT75 (IntAct/BioGRID) [PMID 32296183]; KRT76 (IntAct/BioGRID) [PMID 32296183]; KXD1 (BioGRID) [PMID 33961781]; LAGE3 (IntAct/BioGRID) [PMID 32296183]; LASP1 (IntAct/BioGRID) [PMID 25416956]; LATS2 (BioGRID) [PMID 24255178]; LCA5 (IntAct/BioGRID) [PMID 26638075]; LENG1 (IntAct/BioGRID) [PMID 25416956]; LGALS14 (IntAct/BioGRID) [PMID 25416956, 32296183]; LGALS3BP (IntAct/BioGRID) [PMID 28514442, 33961781]; LHPP (BioGRID) [PMID 33251042]; LINC00526 (IntAct) [PMID 25416956]; LINGO1 (IntAct/BioGRID) [PMID 25416956]; LMNB2 (IntAct/BioGRID) [PMID 32296183]; LMO1 (IntAct/BioGRID) [PMID 25416956]; LMO4 (IntAct/BioGRID) [PMID 32296183]; LNX1 (IntAct/BioGRID) [PMID 29121065, 32296183]; LONRF1 (IntAct/BioGRID) [PMID 32296183]; LRRK2 (IntAct) [PMID 31046837]; LZTS2 (BioGRID) [PMID 29395067, 33961781].
TRIM27 interacts with MAD1L1 (IntAct) [PMID 27107012]; MAD2L2 (IntAct/BioGRID) [PMID 25416956]; MAGEA11 (IntAct/BioGRID/HPRD) [PMID 16189514]; MAGED4 (IntAct/BioGRID) [PMID 20864041, 35986882]; MAGED4B (IntAct/BioGRID) [PMID 20864041, 35986882]; MAGEF1 (IntAct/BioGRID) [PMID 20864041]; MAGEL2 (IntAct/BioGRID) [PMID 20864041, 23452853, 28973533]; MAGOHB (IntAct/BioGRID) [PMID 32296183]; MAP3K7 (BioGRID) [PMID 32343849]; MAP7 (BioGRID) [PMID 33961781]; MAP7D2 (IntAct/BioGRID) [PMID 28514442, 33961781]; MAPKBP1 (IntAct/BioGRID) [PMID 25416956]; MAT2B (IntAct/BioGRID) [PMID 25416956]; MBD2 (BioGRID) [PMID 17049487]; MBD3 (BioGRID) [PMID 17049487]; MBD4 (IntAct/BioGRID) [PMID 17049487, 21516116]; MCM7 (IntAct/BioGRID) [PMID 25416956]; MCOLN1 (IntAct/BioGRID/HPRD) [PMID 16169070]; MDM2 (BioGRID) [PMID 20972456]; MECOM (BioGRID) [PMID 33251042]; MED21 (IntAct/BioGRID) [PMID 20211142]; MEMO1 (IntAct/BioGRID) [PMID 25416956]; MIA3 (IntAct/BioGRID) [PMID 25416956]; MID1 (IntAct) [PMID 22829933]; MID2 (IntAct/BioGRID) [PMID 25416956].
TRIM27 interacts with MIDEAS (IntAct/BioGRID) [PMID 26496610]; MOS (IntAct/BioGRID) [PMID 25416956]; MRPL40 (IntAct/BioGRID) [PMID 25416956]; MRRF (IntAct) [PMID 29892012, 31515488]; MSRB1 (IntAct/BioGRID) [PMID 32296183]; MTMR6 (IntAct/BioGRID) [PMID 25416956]; MVP (BioGRID) [PMID 24722188]; MYO15B (BioGRID) [PMID 32296183]; MYOD1 (BioGRID) [PMID 25025573]; NCK2 (IntAct/BioGRID) [PMID 25416956, 32296183]; NCOA1 (IntAct/BioGRID) [PMID 32296183]; NDE1 (IntAct/BioGRID) [PMID 24722188, 26186194, 28514442, 33961781]; NDEL1 (IntAct/BioGRID) [PMID 25416956, 28514442, 32296183, 33961781]; NEBL (IntAct/BioGRID) [PMID 25416956]; NEDD9 (IntAct/BioGRID) [PMID 21516116, 25416956]; NEIL2 (IntAct/BioGRID) [PMID 25416956, 32296183]; NEK2 (BioGRID) [PMID 29863498, 33251042]; NEK6 (IntAct/BioGRID) [PMID 25416956, 32296183]; NELFE (IntAct/BioGRID) [PMID 25416956]; NFKBIA (BioGRID) [PMID 34284744]; NFKBIL1 (BioGRID) [PMID 33961781]; NFYC (BioGRID) [PMID 19351825]; NIF3L1 (IntAct/BioGRID) [PMID 21516116, 31515488, 32296183]; NME7 (IntAct/BioGRID) [PMID 25416956]; NOD2 (IntAct/BioGRID) [PMID 22829933].
TRIM27 interacts with NOP53 (IntAct/BioGRID) [PMID 28514442, 33961781]; NOTCH2NLA (IntAct/BioGRID) [PMID 25416956]; NPC1 (BioGRID) [PMID 33144569]; NPIPB6 (BioGRID) [PMID 33961781]; NR1D2 (IntAct/BioGRID) [PMID 25416956, 31515488, 32296183]; NT5DC2 (BioGRID) [PMID 33993634]; NTAQ1 (IntAct/BioGRID) [PMID 25416956, 32296183]; NUDT21 (IntAct/BioGRID) [PMID 25416956, 32296183]; OAS1 (IntAct/BioGRID) [PMID 25416956, 25910212, 31515488, 32296183]; OCRL (IntAct) [PMID 25107275]; OGT (BioGRID) [PMID 32994395]; OR2T12 (BioGRID) [PMID 25416956]; OTUB2 (BioGRID) [PMID 23105109]; P2RX7 (IntAct/BioGRID) [PMID 32296183]; PAK1 (BioGRID) [PMID 33251042]; PAX7 (BioGRID) [PMID 25025573]; PIAS1 (BioGRID) [PMID 15907835]; PIAS2 (BioGRID) [PMID 15907835]; PIAS3 (BioGRID) [PMID 15907835, 31747314]; PIAS4 (BioGRID) [PMID 15907835]; PIBF1 (BioGRID) [PMID 32296183]; PIK3C2A (BioGRID) [PMID 22128329]; PIK3C2B (IntAct/BioGRID) [PMID 22128329]; PIMREG (IntAct/BioGRID) [PMID 25416956, 26871637]; PIN1 (IntAct/BioGRID) [PMID 32296183].
TRIM27 interacts with PKN1 (IntAct/BioGRID) [PMID 32296183, 33251042]; PLEKHA4 (BioGRID) [PMID 31091453]; PLEKHN1 (IntAct/BioGRID) [PMID 25416956]; PML (IntAct/BioGRID/HPRD) [PMID 9570750, 10504338]; POC5 (IntAct) [PMID 35709258]; POLE2 (IntAct/BioGRID) [PMID 25416956, 31515488, 32296183]; POLR1C (IntAct/BioGRID) [PMID 25416956, 32296183]; POLR3C (IntAct/BioGRID) [PMID 25416956, 32296183]; POM121 (IntAct/BioGRID) [PMID 32296183]; POM121C (BioGRID) [PMID 32296183]; POTEB3 (IntAct/BioGRID) [PMID 28514442]; PPARG (BioGRID) [PMID 33385414]; PPID (IntAct/BioGRID) [PMID 25416956]; PPL (IntAct/BioGRID) [PMID 25416956]; PPP1CC (BioGRID) [PMID 30344098]; PPP1R18 (IntAct/BioGRID) [PMID 21516116, 25416956, 32296183]; PRAM1 (IntAct/BioGRID/HPRD) [PMID 9570750, 25416956]; PRKAA1 (IntAct/BioGRID) [PMID 25416956]; PRKN (BioGRID) [PMID 35256949, 35509820]; PRPF18 (IntAct/BioGRID) [PMID 32296183]; PRPF31 (IntAct/BioGRID) [PMID 25416956, 25910212, 27107012]; PRR35 (IntAct/BioGRID) [PMID 32296183]; PSMA1 (IntAct/BioGRID) [PMID 25416956, 32296183]; PSMB1 (IntAct/BioGRID) [PMID 25416956, 31515488, 32296183]; PSMB3 (IntAct/BioGRID) [PMID 25416956, 32296183].
TRIM27 interacts with PTEN (BioGRID) [PMID 31719796]; PTPMT1 (IntAct/BioGRID) [PMID 25416956]; PTPN23 (IntAct/BioGRID) [PMID 25416956]; PUS7L (IntAct/BioGRID) [PMID 25416956, 31515488, 32296183]; QARS1 (IntAct/BioGRID) [PMID 32296183]; RAB11B (BioGRID) [PMID 26186194]; RAB29 (IntAct/BioGRID) [PMID 25416956, 32296183]; RACGAP1 (IntAct/BioGRID) [PMID 26496610]; RAMAC (IntAct/BioGRID) [PMID 25416956]; RB1 (BIND/BioGRID/HPRD) [PMID 15837424]; RB1CC1 (BioGRID) [PMID 34226595, 35670107]; RBM14 (BioGRID) [PMID 35271311]; RBM23 (IntAct/BioGRID) [PMID 25416956]; RBM41 (IntAct/BioGRID) [PMID 25416956]; RBX1 (IntAct/BioGRID) [PMID 22493164]; RCOR3 (IntAct/BioGRID) [PMID 25416956]; REL (IntAct/BioGRID) [PMID 27107012]; RGPD1 (BioGRID) [PMID 33961781]; RGPD2 (BioGRID) [PMID 33961781]; RHPN1 (IntAct/BioGRID) [PMID 25416956]; RIBC1 (IntAct/BioGRID) [PMID 25416956]; RIN1 (IntAct/BioGRID) [PMID 32296183]; RIPK1 (BioGRID) [PMID 24144979]; RNF2 (IntAct/BioGRID) [PMID 26496610]; RNF213 (IntAct/BioGRID) [PMID 25416956].
TRIM27 interacts with RNF25 (IntAct/BioGRID) [PMID 22493164]; RNF6 (BioGRID) [PMID 26871637]; RPGRIP1L (IntAct/BioGRID) [PMID 26638075]; RSPH14 (IntAct/BioGRID) [PMID 32296183]; RXRB (IntAct/BioGRID) [PMID 26871637]; RYBP (IntAct) [PMID 34316702]; SCNM1 (IntAct/BioGRID) [PMID 25416956, 32296183]; SDCBP (IntAct/BioGRID) [PMID 25416956]; SH2D4A (IntAct/BioGRID) [PMID 25416956]; SHANK3 (IntAct/BioGRID) [PMID 21653829]; SHOC2 (BioGRID) [PMID 34553755]; SIAH1 (IntAct/BioGRID) [PMID 25416956]; SIGMAR1 (HPRD) [PMID 11331580]; SIRPA (BioGRID) [PMID 25416956]; SIRT6 (BioGRID) [PMID 33961781]; SIX3 (BioGRID) [PMID 33264103]; SKOR1 (BioGRID) [PMID 33961781]; SLAIN2 (IntAct/BioGRID) [PMID 26496610]; SLC15A3 (BioGRID) [PMID 25416956]; SMARCB1 (IntAct/BioGRID) [PMID 27229929]; SMARCD1 (IntAct/BioGRID) [PMID 32296183]; SMG9 (IntAct/BioGRID) [PMID 32296183]; SNAI1 (IntAct) [PMID 31515488]; SNRPA (IntAct/BioGRID) [PMID 25416956, 32296183]; SNRPB2 (IntAct/BioGRID) [PMID 25416956, 32296183].
TRIM27 interacts with SNX27 (BioGRID) [PMID 34315543]; SORBS3 (IntAct/BioGRID) [PMID 25416956]; SPATA2 (IntAct/BioGRID) [PMID 25416956, 31515488]; SPATC1L (IntAct/BioGRID) [PMID 25416956, 32296183]; SQSTM1 (BioGRID) [PMID 36111389]; SRSF2 (BioGRID) [PMID 25416956]; STAMBPL1 (IntAct/BioGRID) [PMID 25416956, 32296183]; STARD3 (HPRD) [PMID 16189514]; STAU1 (BioGRID) [PMID 36232890]; STK16 (IntAct/BioGRID) [PMID 25416956]; STK25 (IntAct/BioGRID) [PMID 25416956, 26871637]; STK26 (IntAct/BioGRID) [PMID 21516116]; STK38L (BioGRID) [PMID 35670107]; SURF2 (BioGRID) [PMID 26186194]; SYCE2 (BioGRID) [PMID 33961781]; SYNGAP1 (IntAct/BioGRID) [PMID 32296183]; SYT17 (IntAct/BioGRID) [PMID 32296183]; SYT6 (IntAct/BioGRID) [PMID 32296183]; TAB2 (BioGRID) [PMID 32343849]; TAB3 (BioGRID) [PMID 32343849]; TACO1 (IntAct/BioGRID) [PMID 32296183]; TAL1 (BioGRID) [PMID 16007160]; TBC1D22B (IntAct/BioGRID) [PMID 25416956, 29892012]; TBK1 (BioGRID) [PMID 16393995, 29688809, 34646390]; TCEA2 (IntAct/BioGRID) [PMID 25416956, 32296183].
TRIM27 interacts with TCEAL4 (IntAct/BioGRID) [PMID 26496610]; TCEANC (IntAct/BioGRID) [PMID 32296183]; TCF20 (IntAct/BioGRID) [PMID 26496610]; TCF7L2 (IntAct/BioGRID) [PMID 30833792]; TCHP (IntAct/BioGRID) [PMID 25416956, 31515488]; TEAD4 (IntAct/BioGRID) [PMID 25416956, 26871637, 32296183, 33993634]; TENT5C (BioGRID) [PMID 33251042]; TFPT (BioGRID) [PMID 33961781]; TGIF2LY (BioGRID) [PMID 33961781]; THOC1 (IntAct/BioGRID) [PMID 32296183]; TINF2 (IntAct/BioGRID) [PMID 26496610]; TLE5 (IntAct/BioGRID) [PMID 25416956, 31515488]; TMSB4X (BioGRID) [PMID 25416956]; TMSB4XP6 (BioGRID) [PMID 25416956]; TNIK (IntAct) [PMID 31413325]; TNIP2 (BioGRID) [PMID 27609421]; TNRC6B (BioGRID) [PMID 29395067]; TNS4 (IntAct/BioGRID) [PMID 32296183]; TP53 (BioGRID) [PMID 20972456]; TPM3 (BioGRID) [PMID 25416956]; TPRKB (IntAct/BioGRID) [PMID 25416956]; TPT1 (IntAct) [PMID 27607350]; TRAF4 (IntAct/BioGRID) [PMID 32296183]; TRAF5 (IntAct/BioGRID) [PMID 22493164]; TRIM11 (BioGRID/HPRD) [PMID 11331580].
TRIM27 interacts with TRIM21 (IntAct/BioGRID) [PMID 22493164]; TRIM23 (IntAct/BioGRID/HPRD) [PMID 11331580, 22493164]; TRIM29 (IntAct/BioGRID) [PMID 11331580, 20211142, 26496610]; TRIM31 (IntAct/BioGRID) [PMID 22493164]; TRIM32 (IntAct/BioGRID) [PMID 11331580, 22493164]; TRIM37 (BioGRID) [PMID 33194618]; TRIM42 (IntAct/BioGRID) [PMID 25416956]; TRIM43 (IntAct/BioGRID) [PMID 22493164]; TRIM50 (IntAct/BioGRID) [PMID 32296183]; TRIM55 (IntAct/BioGRID) [PMID 22493164]; TRIM8 (IntAct) [PMID 22829933]; TRIM9 (IntAct/BioGRID) [PMID 22493164]; TSGA10IP (IntAct/BioGRID) [PMID 25416956]; TSHZ3 (IntAct/BioGRID) [PMID 25416956]; TSNAX (IntAct/BioGRID) [PMID 26496610]; TTLL10 (IntAct/BioGRID) [PMID 25416956]; TUBA8 (BioGRID) [PMID 25416956, 32296183]; TUBGCP4 (IntAct/BioGRID) [PMID 19060904]; TUFT1 (IntAct/BioGRID) [PMID 21516116, 25416956]; TWNK (IntAct/BioGRID) [PMID 26496610]; TXNDC9 (IntAct/BioGRID) [PMID 25416956]; UBASH3A (IntAct/BioGRID) [PMID 32296183]; UBC (IntAct/BioGRID) [PMID 16196087, 26496610]; UBE2A (IntAct/BioGRID) [PMID 19549727]; UBE2D1 (IntAct/BioGRID) [PMID 19549727, 21143188, 31747314, 33251042].
TRIM27 interacts with UBE2D2 (IntAct/BioGRID) [PMID 19549727, 21143188, 29643511]; UBE2D3 (IntAct/BioGRID) [PMID 19549727, 21143188, 35670107]; UBE2D4 (IntAct/BioGRID) [PMID 19549727, 21143188]; UBE2E1 (BioGRID) [PMID 21143188]; UBE2E2 (BioGRID) [PMID 21143188]; UBE2E3 (BioGRID) [PMID 21143188]; UBE2H (IntAct/BioGRID) [PMID 19549727]; UBE2I (IntAct/BioGRID) [PMID 19549727, 20972456]; UBE2J1 (IntAct/BioGRID) [PMID 19549727]; UBE2K (IntAct/BioGRID) [PMID 19549727, 27107012, 32296183, 32814053]; UBE2L6 (IntAct/BioGRID) [PMID 19549727]; UBE2N (BioGRID) [PMID 21143188]; UBE2O (IntAct/BioGRID) [PMID 19549727]; UBE2T (IntAct/BioGRID) [PMID 19549727]; UBE2U (IntAct/BioGRID) [PMID 19549727]; UBE2W (IntAct/BioGRID) [PMID 19549727]; UBE2Z (IntAct/BioGRID) [PMID 19549727]; UBL5 (BioGRID) [PMID 21516116]; UCHL3 (BioGRID) [PMID 23105109]; UCHL5 (BioGRID) [PMID 23105109]; UHRF2 (IntAct/BioGRID) [PMID 22493164]; ULK1 (BioGRID) [PMID 35670107]; USE1 (IntAct/BioGRID) [PMID 25416956]; USP11 (IntAct/BioGRID) [PMID 26496610]; USP15 (BioGRID) [PMID 28276505, 33961781].
TRIM27 interacts with USP2 (IntAct/BioGRID) [PMID 23105109, 25416956, 32296183]; USP7 (IntAct/BioGRID) [PMID 23105109, 24144979, 26496610, 29688809, 35753056, 36243803]; UTP14C (IntAct/BioGRID) [PMID 32296183]; UTP23 (IntAct/BioGRID) [PMID 25416956]; VEZF1 (IntAct/BioGRID) [PMID 32296183]; VPS25 (IntAct/BioGRID) [PMID 25416956, 29892012, 32296183]; VPS28 (IntAct/BioGRID) [PMID 25416956, 26871637]; VPS9D1 (IntAct/BioGRID) [PMID 32296183]; WT1-AS (IntAct/BioGRID) [PMID 25416956]; XPA (IntAct/BioGRID) [PMID 25416956, 32296183]; YJU2 (IntAct/BioGRID) [PMID 25416956]; ZBTB16 (IntAct/BioGRID/HPRD) [PMID 16189514, 27107012]; ZC2HC1C (IntAct/BioGRID) [PMID 21516116, 25416956]; ZFC3H1 (IntAct/BioGRID) [PMID 25416956]; ZFHX3 (IntAct/BioGRID) [PMID 32296183]; ZFYVE21 (IntAct/BioGRID) [PMID 25416956]; ZGPAT (IntAct/BioGRID) [PMID 25416956, 26871637, 31515488, 32296183]; ZMYND19 (IntAct/BioGRID) [PMID 25416956]; ZNF219 (IntAct/BioGRID) [PMID 26186194, 28514442, 33961781]; ZNF250 (IntAct/BioGRID) [PMID 25416956]; ZNF384 (BioGRID) [PMID 27107012]; ZNF414 (IntAct/BioGRID) [PMID 32296183]; ZNF417 (IntAct/BioGRID) [PMID 21516116, 25416956, 32296183]; ZNF423 (BioGRID) [PMID 33961781]; ZNF446 (IntAct/BioGRID) [PMID 25416956].
TRIM27 interacts with ZNF572 (IntAct/BioGRID) [PMID 25416956]; ZNF580 (IntAct/BioGRID) [PMID 32296183]; ZNF581 (IntAct/BioGRID) [PMID 25416956, 32296183]; ZNF587 (IntAct/BioGRID) [PMID 32296183]; ZNF621 (IntAct/BioGRID) [PMID 26186194, 28514442, 33961781]; ZNF688 (BioGRID) [PMID 26871637]; ZNF74 (BioGRID) [PMID 33961781]; ZNF764 (IntAct/BioGRID) [PMID 28514442, 33961781]; ZNF785 (IntAct/BioGRID) [PMID 26871637, 28514442, 33961781]; ZNF79 (IntAct/BioGRID) [PMID 25416956]; ZSCAN29 (BioGRID) [PMID 33961781].
TRIM27 is in a complex with MAGEL2 (CORUM) [PMID 26365382]; RB1 (CORUM) [PMID 15837424]; USP7 (CORUM) [PMID 26365382].